PAX5 (Homo sapiens): relations recorded in curated interaction databases

PAX5 interacts with ACOT12 (IntAct/BioGRID) [PMID 32296183]; AIRIM (IntAct/BioGRID) [PMID 32296183]; AR (BioGRID) [PMID 33640491]; AURKA (BioGRID) [PMID 28218735]; BCAS2 (IntAct/BioGRID) [PMID 32296183]; BLM (BioGRID) [PMID 25609649]; BRD1 (BioGRID) [PMID 31753913]; CCDC183 (BioGRID) [PMID 26186194, 28514442, 33961781]; CCNC (IntAct/BioGRID) [PMID 32296183]; CDK3 (IntAct/BioGRID) [PMID 32296183]; CDKN1B (BioGRID) [PMID 28158851]; CHD1L (BioGRID) [PMID 25609649]; CIB3 (IntAct/BioGRID) [PMID 32296183]; CKS1B (IntAct/BioGRID) [PMID 32296183]; CLTB (BioGRID) [PMID 35831314]; CREBBP (BIND/HPRD) [PMID 11799127]; CSNK2A1 (IntAct/BioGRID) [PMID 32296183]; CTBP1 (BioGRID) [PMID 14701752]; CTBP2 (BioGRID) [PMID 25609649, 30585266]; CTNNB1 (BioGRID) [PMID 35271311]; CUL4A (BioGRID) [PMID 30945288]; CUL4B (BioGRID) [PMID 30945288]; CUX1 (BioGRID) [PMID 25609649]; CXorf38 (IntAct/BioGRID) [PMID 32296183]; DAXX (BIND/IntAct/BioGRID/HPRD) [PMID 11799127].
PAX5 interacts with DOT1L (BioGRID) [PMID 35850772]; DTX2 (IntAct/BioGRID) [PMID 32296183]; EBF1 (HPRD) [PMID 14594818]; ELAVL1 (BioGRID) [PMID 19322201]; ELK3 (BioGRID) [PMID 35140242]; ELL (IntAct) [PMID 24735925]; EP300 (BioGRID) [PMID 21357426, 31941781]; ERG (BioGRID) [PMID 35140242]; ESR2 (BioGRID) [PMID 29509190]; ETS1 (BIND/HPRD) [PMID 10022910, 11779502, 12221090]; FAM32A (BioGRID) [PMID 35831314]; FBLN1 (IntAct/BioGRID) [PMID 32296183]; FEV (BioGRID) [PMID 35140242]; FHL2 (BioGRID) [PMID 33961781]; FOXF1 (BioGRID) [PMID 33961781]; FOXI1 (BioGRID) [PMID 35140242]; FOXL1 (BioGRID) [PMID 35140242]; FOXP2 (BioGRID) [PMID 14701752, 25609649, 28507505, 28514442, 33961781]; FOXP3 (BioGRID) [PMID 25609649, 28514442, 33961781]; FOXP4 (BioGRID) [PMID 14701752, 25609649, 28507505]; GATA2 (BioGRID) [PMID 35140242]; GATAD2B (BioGRID) [PMID 20185820]; GCM1 (BioGRID) [PMID 35140242]; GNG13 (IntAct/BioGRID) [PMID 32296183]; GRHL2 (IntAct/BioGRID) [PMID 32296183].
PAX5 interacts with H3C1 (BioGRID) [PMID 31941781]; H3C10 (BioGRID) [PMID 31941781]; H3C11 (BioGRID) [PMID 31941781]; H3C12 (BioGRID) [PMID 31941781]; H3C2 (BioGRID) [PMID 31941781]; H3C3 (BioGRID) [PMID 31941781]; H3C4 (BioGRID) [PMID 31941781]; H3C6 (BioGRID) [PMID 31941781]; H3C7 (BioGRID) [PMID 31941781]; H3C8 (BioGRID) [PMID 31941781]; HGS (IntAct/BioGRID) [PMID 32296183]; HMBOX1 (IntAct/BioGRID) [PMID 32296183]; HMGB3 (IntAct/BioGRID) [PMID 32296183]; HNF1B (BioGRID) [PMID 35140242]; HNF4A (BioGRID) [PMID 35140242]; HNRNPL (BioGRID) [PMID 28611215]; HOXC8 (IntAct/BioGRID) [PMID 32296183]; HOXD13 (BioGRID) [PMID 25609649]; ID2 (HPRD) [PMID 11134340, 18197815]; ID3 (BioGRID/HPRD) [PMID 11134340, 12054881]; IGH (BioGRID) [PMID 33961781]; IKZF1 (BioGRID) [PMID 27588474]; IL3 (IntAct) [PMID 33179750]; IL36A (IntAct) [PMID 33179750]; IL3RA (BioGRID) [PMID 21988832].
PAX5 interacts with KAT2B (BioGRID) [PMID 28158851]; KLF16 (BioGRID) [PMID 35140242]; KLF3 (BioGRID) [PMID 35140242]; KLF5 (BioGRID) [PMID 35140242]; KLF8 (BioGRID) [PMID 35140242]; KLHL14 (BioGRID) [PMID 33961781]; KLHL38 (IntAct/BioGRID) [PMID 32296183]; KMT2A (IntAct) [PMID 24735925]; KPNA1 (HPRD) [PMID 10748034]; KPNA2 (HPRD) [PMID 10748034]; KRTAP10-8 (IntAct/BioGRID) [PMID 32296183]; KRTAP9-3 (IntAct/BioGRID) [PMID 32296183]; LARP4 (IntAct/BioGRID) [PMID 32296183]; LDLRAP1 (IntAct/BioGRID) [PMID 32296183]; LHX2 (BioGRID) [PMID 35140242]; LHX3 (BioGRID) [PMID 35140242]; LIG3 (BioGRID) [PMID 25609649]; LONRF1 (IntAct/BioGRID) [PMID 32296183]; LRRK1 (BioGRID) [PMID 29513927]; MAPK1 (BioGRID) [PMID 22593617]; MAPK9 (IntAct/BioGRID) [PMID 32296183]; MEN1 (BioGRID) [PMID 35850772]; MLLT1 (IntAct) [PMID 24735925]; MLLT3 (IntAct) [PMID 24735925]; MNAT1 (BioGRID) [PMID 27107012].
PAX5 interacts with MRE11 (BioGRID) [PMID 25609649]; MTA1 (BioGRID) [PMID 20185820]; MTOR (BioGRID) [PMID 35271311]; MYB (BioGRID/HPRD) [PMID 11781241]; MYC (BioGRID) [PMID 21150319]; MYH10 (BioGRID) [PMID 25609649]; MYL12B (BioGRID) [PMID 25609649]; MYL9 (BioGRID) [PMID 25609649]; NCOR2 (BioGRID) [PMID 18347093]; NEIL2 (IntAct/BioGRID) [PMID 32296183]; NFIA (BioGRID) [PMID 35140242]; NFIB (BioGRID) [PMID 35140242]; NFIC (BioGRID) [PMID 35140242]; NFIX (BioGRID) [PMID 35140242]; NFYC (IntAct/BioGRID) [PMID 32296183]; NGLY1 (IntAct/BioGRID) [PMID 32296183]; NUP62CL (BioGRID) [PMID 33961781]; OSGIN1 (IntAct/BioGRID) [PMID 32296183]; PAX2 (BioGRID) [PMID 35140242]; PAX6 (BioGRID) [PMID 35140242]; PAX7 (BioGRID) [PMID 35140242]; PAX8 (BioGRID) [PMID 33961781, 35140242]; PAX9 (BioGRID) [PMID 35140242]; PHIP (BioGRID) [PMID 31753913]; PNMA5 (IntAct/BioGRID) [PMID 32296183].
PAX5 interacts with PRDM1 (BioGRID) [PMID 35140242]; PRKN (BioGRID) [PMID 35987950]; PTGES3 (BioGRID) [PMID 33961781]; QSER1 (BioGRID) [PMID 25609649]; RAD52 (IntAct/BioGRID) [PMID 32296183]; RB1 (BioGRID/HPRD) [PMID 10197586]; RCC1 (BioGRID) [PMID 25609649]; RNF144B (BioGRID) [PMID 32296183]; RPA2 (BioGRID) [PMID 25609649]; RPA3 (BioGRID) [PMID 25609649]; RUNX1 (BioGRID/HPRD) [PMID 10455134]; SAE1 (IntAct/BioGRID) [PMID 32296183]; SALL1 (BioGRID) [PMID 33961781]; SASH1 (BioGRID) [PMID 35831314]; SATB1 (BioGRID) [PMID 25609649]; SATB2 (BioGRID) [PMID 25609649]; SEC14L4 (IntAct/BioGRID) [PMID 32296183]; SELENOH (BioGRID) [PMID 35831314]; SNRNP70 (BioGRID) [PMID 28514442]; SOX15 (BioGRID) [PMID 35140242]; SOX2 (BioGRID) [PMID 35140242]; SOX5 (BioGRID) [PMID 35140242]; SOX6 (BioGRID) [PMID 35140242]; SP100 (BioGRID) [PMID 31753913]; SP7 (BioGRID) [PMID 35140242].
PAX5 interacts with STAC (IntAct/BioGRID) [PMID 32296183]; TAF1 (BioGRID) [PMID 31753913]; TBP (BIND/BioGRID/HPRD) [PMID 10197586, 25609649]; TBXT (BioGRID) [PMID 35140242]; TEAD1 (BioGRID) [PMID 35140242]; TFCP2 (BioGRID) [PMID 25609649]; TLE4 (BioGRID/HPRD) [PMID 10811620, 12153506]; TLK2 (IntAct/BioGRID) [PMID 32296183]; TLX1 (IntAct/BioGRID) [PMID 22516263, 35140242]; TLX3 (IntAct/BioGRID) [PMID 22516263, 35140242]; TNFSF14 (IntAct) [PMID 33179750]; TOP2A (BioGRID) [PMID 25609649]; TP53 (BioGRID) [PMID 25609649]; TTF2 (BioGRID) [PMID 25609649]; TWNK (BioGRID) [PMID 25609649]; UBE2I (BioGRID) [PMID 32296183]; UBE3A (IntAct/BioGRID) [PMID 29426014]; UBP1 (BioGRID) [PMID 25609649]; UBXN2B (IntAct/BioGRID) [PMID 32296183]; UBXN7 (IntAct/BioGRID) [PMID 32296183]; UNK (BioGRID) [PMID 25737280]; VIRMA (BioGRID) [PMID 29507755]; VRK3 (BioGRID) [PMID 25609649]; VSX1 (BioGRID) [PMID 35140242]; XRCC1 (BioGRID) [PMID 25609649].
PAX5 interacts with YTHDC1 (BioGRID) [PMID 34048709]; ZBTB10 (BioGRID) [PMID 25609649]; ZMYM2 (BioGRID) [PMID 32891193]; ZMYM5 (IntAct/BioGRID) [PMID 32296183]; ZRANB1 (BioGRID) [PMID 35944360].